Set: mitotic cell cycle arrest
Species: Danio rerio
Database: FishEnrichr library Phenotype GeneRIF Predicted zscore
Set type: genes predicted for the term from their co-expression with genes already linked to it

Genes (108):
ahctf1 ajuba arf1 aspm aurka aurkb axin1 bmb bmp15 brca2 buc ca15b caprin2 cdc25b cdc6 cdh1 cdk2 cdt1 cep72 chd7 cnot8 cnp ctcf ctnna1 cyp11a1.1
ddx27 ddx39ab desi2 dkc1 dnmt1 dtl dvl2 elavl1a elavl2 epcam esco2 ezh2 fbl fgfr1a flii gdf3 gspt1l hcfc1a hdac1 hells hmmr irag2 jmjd6 kif11 lnx2b
metap2b mid1ip1l mkks mtrex myh9a mylipa nanog ncapd2 ncaph ninl nucleolin nus1 nusap1 ofd1 pak4 pard6gb plk1 pou5f3 prim1 prmt6 pwp2h rac1a racgap1 rad21a rarab
rbmx rbpja ror2 rrm2 ruvbl1 ruvbl2 ryk sae1 sall4 sass6 selenoh slc25a25a slc2a10 smad5 smarca4a smyd5 snai1a snu13b sox11b sox19b ssrp1a st14a tbp tdgf1 tjp3
tmprss4a tnpo2a top2a ttk uhrf1 unga vangl2 wdr43
